Organism: Mus musculus
Source: Alliance of Genome Resources disease annotations
Evidence codes: IEA electronic annotation; TAS traceable author statement

Associated genes (1):
- Col11a1 (collagen, type XI, alpha 1): implicated, TAS (Col11a1<cho>) PMID:7859283 | implicated via orthology, IEA based on COL11A1 (Hsa)

Disease: Stickler syndrome 2
A Stickler syndrome that has material basis in heterozygous mutation in the COL11A1 gene on chromosome 1p21.
Identifier: DOID:0080675
Synonyms: Stickler syndrome, beaded vitreous type; Stickler syndrome, type 2; Stickler Syndrome, Type II; Stickler syndrome, vitreous type 2; STL2
Parent terms: is a autosomal dominant disease; is a Stickler syndrome; is a vitreous detachment
